generation of precursor metabolites and energy
Pseudomonas aeruginosa PAO1, Gene Ontology annotations

The chemical reactions and pathways resulting in the formation of precursor metabolites, substances from which energy is derived, and any process involved in the liberation of energy from these substances.

Identifier: GO:0006091
Parent terms: is a metabolic process
Child terms with annotated genes: glycolytic process (10); NADPH regeneration (10); pentose-phosphate shunt, non-oxidative branch (4); energy derivation by oxidation of organic compounds (99); electron transport chain (51)
Aspect: biological process
Evidence codes: IDA direct assay; IEA electronic annotation; IMP mutant phenotype

Genes annotated directly (6):
- PA2216 (hypothetical protein): involved in, IMP PMID:24831290
- pntB (pyridine nucleotide transhydrogenase subunit beta): involved in, IEA
- PA4333 (fumarase): involved in, IEA
- arcD (arginine/ornithine antiporter): involved in, IMP PMID:2158926
- PA2215 (hypothetical protein): involved in, IMP PMID:24831290
- PA2217 (aldehyde dehydrogenase): involved in, IDA PMID:24831290

Further genes annotated to more specific terms (116):
- aceF (dihydrolipoamide acetyltransferase)
- aceK (bifunctional isocitrate dehydrogenase kinase/phosphatase)
- acnA (aconitate hydratase)
- acnB (aconitate hydratase B)
- aspA (aspartate ammonia-lyase)
- ccoN1 (cbb3-type cytochrome C oxidase subunit I)
- ccoN2 (cbb3-type cytochrome C oxidase subunit I)
- ccoP1 (cytochrome C oxidase cbb3-type subunit CcoP)
- ccoP2 (cytochrome C oxidase cbb3-type subunit CcoP)
- ccpA
- cioA (cyanide insensitive terminal oxidase)
- cioB (cyanide insensitive terminal oxidase)
- coIII (cytochrome C oxidase subunit III)
- coxA (cytochrome C oxidase subunit I)
- coxB (cytochrome C oxidase subunit II)
- cyoA (cytochrome o ubiquinol oxidase subunit II)
- cyoB (cytochrome o ubiquinol oxidase subunit I)
- cyoC (cytochrome o ubiquinol oxidase subunit III)
- cyoD (cytochrome o ubiquinol oxidase subunit IV)
- eno (enolase)
- fda (fructose-1,6-bisphosphate aldolase)
- fdnG (formate dehydrogenase-O major subunit)
- fdnH (nitrate-inducible formate dehydrogenase subunit beta)
- fdnI (nitrate-inducible formate dehydrogenase subunit gamma)
- fdx
- fumC1 (fumarate hydratase)
- fumC2 (fumarate hydratase)
- gap
- glgB (1,4-alpha-glucan branching protein GlgB)
- glgP (glycogen phosphorylase)
- glk (glucokinase)
- gltA (citrate synthase)
- icd (isocitrate dehydrogenase)
- idh (isocitrate dehydrogenase)
- lldA (L-lactate dehydrogenase)
- lldD (L-lactate dehydrogenase)
- mqoA (malate:quinone oxidoreductase)
- mqoB (malate:quinone oxidoreductase)
- napA (nitrate reductase catalytic subunit)
- napB (cytochrome C protein NapB)
- napC (cytochrome C protein NapC)
- narG (respiratory nitrate reductase subunit alpha)
- narH (respiratory nitrate reductase subunit beta)
- narI (respiratory nitrate reductase subunit gamma)
- norB (nitric oxide reductase subunit B)
- nqrB (Na(+)-translocating NADH-quinone reductase subunit B)
- nqrE (Na(+)-translocating NADH-quinone reductase subunit E)
- nuoB (NADH-quinone oxidoreductase subunit B)
- nuoD (NADH:-quinone oxidoreductase subunit C/D)
- nuoE (NADH-quinone oxidoreductase subunit E)
- nuoF (NADH dehydrogenase I subunit F)
- nuoG (NADH-quinone oxidoreductase subunit G)
- nuoH (NADH-quinone oxidoreductase subunit H)
- nuoI (NADH-quinone oxidoreductase subunit I)
- nuoK (NADH-quinone oxidoreductase subunit K)
- nuoL (NADH-quinone oxidoreductase subunit L)
- nuoM (NADH-quinone oxidoreductase subunit M)
- nuoN (NADH-quinone oxidoreductase subunit N)
- PA0317 (hypothetical protein)
- PA0422 (hypothetical protein)
- PA0510 (uroporphyrin-III C-methyltransferase)
- PA0521 (cytochrome C oxidase subunit)
- PA0541 (hypothetical protein)
- PA0794 (aconitate hydratase)
- PA0918 (cytochrome b561)
- PA1056 (monovalent cation/H+ antiporter subunit D)
- PA1416 (hypothetical protein)
- PA1779 (assimilatory nitrate reductase)
- PA1856 (cbb3-type cytochrome C oxidase subunit I)
- PA2160 (glycosyl hydrolase)
- PA2165 (glycogen synthase)
- PA2298 (oxidoreductase)
- PA2714 (molybdopterin oxidoreductase)
- PA2936 (hypothetical protein)
- PA2953 (electron transfer flavoprotein-ubiquinone oxidoreductase)
- PA3417 (pyruvate dehydrogenase E1 component subunit alpha)
- PA3489 (electron transport complex subunit A)
- PA3490 (electron transport complex subunit B)
- PA3491 (electron transport complex subunit C)
- PA3492 (electron transport complex subunit D)
- PA3493 (electron transport complex subunit G)
- PA3494 (electron transport complex subunit E)
- PA3534 (oxidoreductase)
- PA3575 (hypothetical protein)
- PA4133 (cbb3-type cytochrome C oxidase subunit I)
- PA4140 (hypothetical protein)
- PA4150 (dehydrogenase E1 component)
- PA4430 (cytochrome b)
- PA4767 (hypothetical protein)
- PA4883 (hypothetical protein)
- PA5439 (glucose-6-phosphate 1-dehydrogenase)
- pgi (glucose-6-phosphate isomerase)
- pgk (phosphoglycerate kinase)
- pgl (6-phosphogluconolactonase)
- pgm (2,3-bisphosphoglycerate-independent phosphoglycerate mutase)
- pntAA (NAD(P) transhydrogenase subunit alpha)
- ppc (phosphoenolpyruvate carboxylase)
- ppgL (gluconolactonase PpgL)
- prpC (methylcitrate synthase)
- pykA (pyruvate kinase)
- pykF (pyruvate kinase)
- rpe (ribulose-phosphate 3-epimerase)
- rpiA (ribose-5-phosphate isomerase A)
- sdhA (succinate dehydrogenase flavoprotein subunit)
- sdhB (succinate dehydrogenase iron-sulfur subunit)
- sdhC (succinate dehydrogenase subunit C)
- sdhD (succinate dehydrogenase subunit D)
- sucA (2-oxoglutarate dehydrogenase subunit E1)
- sucB (2-oxoglutarate dehydrogenase complex dihydrolipoyllysine-residue succinyltransferase)
- sucC (succinyl-CoA ligase subunit beta)
- sucD (succinyl-CoA ligase subunit alpha)
- tal (transaldolase B)
- tktA (transketolase)
- tpiA (triosephosphate isomerase)
- ubiE (ubiquinone/menaquinone biosynthesis methyltransferase)
- zwf (glucose-6-phosphate 1-dehydrogenase)
